Gene list: PMC10363146-41598 2023 38681 MOESM1 ESM.pdf-478-ZNF385D ZNF385D
Species: Homo sapiens
Database: Enrichr library Rummagene transcription factors
Study: PMC10363146
Set type: gene sets mined from supplementary tables of open-access papers
Resource: https://rummagene.com/

Genes (27):
NID2, SLC45A3, SLC31A1, CTTNBP2NL, TMPRSS4, IL22RA1, KIF3C, TUBB2B, PIGA, KASH5, NTRK2, CHST15, VLDLR, KRT1, FAM131B, CD19, HDGFL3, CNOT7, CNTNAP1, APPL1, FRMD4B, RTL3, SEMA7A, CC2D2B, TMEM119,
APOLD1, HACD2
